Gene list: cenp-a containing nucleosome
Species: Homo sapiens
Database: Harmonizome dataset COMPARTMENTS Text-mining Protein Localization Evidence Scores
Description: A form of nucleosome located only at the centromere, in which the histone H3 is replaced by the variant form CENP-A (sometimes known as CenH3). (Gene Ontology, GO_0043505)
Set type: cellular component
Association: protein-cellular component associations from automated text-mining of biomedical literature
Measurement: association by text-mining

Genes (38):
- HJURP (Holliday junction recognition protein)
- CENPA (centromere protein A)
- H3-7 (H3.7 histone (putative))
- H3-3B (H3.3 histone B)
- H3-3A (H3.3 histone A)
- CENPN (centromere protein N)
- H3-5 (H3.5 histone)
- CENPC (centromere protein C)
- H2AC20 (H2A clustered histone 20)
- H2AC18 (H2A clustered histone 18)
- H2AC19 (H2A clustered histone 19)
- CENPS (centromere protein S)
- CENPB (centromere protein B)
- CENPH (centromere protein H)
- H4C3 (H4 clustered histone 3)
- H4C15 (H4 clustered histone 15)
- H4C14 (H4 clustered histone 14)
- H4C5 (H4 clustered histone 5)
- H4C6 (H4 clustered histone 6)
- H4C1 (H4 clustered histone 1)
- H4C4 (H4 clustered histone 4)
- H4C12 (H4 clustered histone 12)
- H4C11 (H4 clustered histone 11)
- H4C9 (H4 clustered histone 9)
- H4C8 (H4 clustered histone 8)
- H4C2 (H4 clustered histone 2)
- H4C16 (H4 histone 16)
- H4C13 (H4 clustered histone 13)
- CENPT (centromere protein T)
- RBBP4 (RB binding protein 4, chromatin remodeling factor)
- CETN1 (centrin 1)
- GTF3C1 (general transcription factor IIIC subunit 1)
- BDP1 (BDP1 general transcription factor IIIB subunit)
- CETN2 (centrin 2)
- ZW10 (zw10 kinetochore protein)
- SCN10A (sodium voltage-gated channel alpha subunit 10)
- CUL3 (cullin 3)
- MTM1 (myotubularin 1)
